Gene list: metalloendopeptidase activity (GO:0004222)
Species: Danio rerio
Database: FishEnrichr library GO Molecular Function 2018
Set type: genes annotated to a Gene Ontology molecular function

Genes (17):
mbtps2, mipepa, nln, oma1, pitrm1, pmpca, pmpcb, rce1a, rce1b, si:ch73-1a9, thop1, trabd2a, trabd2b, uqcrc1, uqcrc2a, uqcrc2b, zmpste24
